positive regulation of multicellular organism growth (GO:0040018)
Rattus norvegicus, miEAA, GO Annotations indirect mature

microRNAs (6):
- rno-let-7d-3p
- rno-miR-1-3p
- rno-miR-15b-5p
- rno-miR-16-5p
- rno-miR-181a-5p
- rno-miR-34a-5p
